Organism: Mus musculus
Source: Gene Ontology annotations
Aspect: molecular function
Evidence codes: IBA biological aspect of ancestor; IDA direct assay; IEA electronic annotation; IPI physical interaction; ISO sequence orthology; ISS sequence or structural similarity

Genes annotated directly (14):
- Msx3 (msh homeobox 3): enables, IPI with Ep300 (has input Ep300) PMID:11115394; IPI with Hdac1 (has input Hdac1) PMID:11115394; IPI with PR:P45481 (has input PR:P45481) PMID:11115394
- Mtf1 (metal response element binding transcription factor 1): enables, IPI with Ep300 (has input Ep300) PMID:18605988
- Kat2b: enables, ISO; IEA
- Med1 (mediator complex subunit 1): enables, ISO; IEA
- Creb1 (cAMP responsive element binding protein 1): enables, ISO; IEA
- Kansl1 (KAT8 regulatory NSL complex subunit 1): enables, IBA
- Kansl1l (KAT8 regulatory NSL complex subunit 1-like): enables, IBA
- Pax6 (paired box 6): enables, IDA PMID:16407227
- Myocd (myocardin): enables, IPI with Kat2b (has input Kat2b) PMID:15601857
- Nr4a3 (nuclear receptor subfamily 4, group A, member 3): enables, IPI with Ep300 PMID:12709428; IPI with Kat2b PMID:12709428
- Taf7 (TATA-box binding protein associated factor 7): enables, IPI with Taf1 PMID:11592977; IEA; ISO
- Cebpb (CCAAT/enhancer binding protein beta): enables, IPI with UniProtKB:Q92830 PMID:17301242; IPI with UniProtKB:Q92831 PMID:17301242; IPI with Kat2a PMID:17301242; IPI with Ep300 PMID:18486321
- Zbtb7a (zinc finger and BTB domain containing 7a): enables, IPI with Hdac1 PMID:15337766
- Trim68 (tripartite motif-containing 68): enables, ISS; ISO

Genes annotated directly: enables, ISO (6):
Stat1, Sp1, Pla2g4a, Bcas3, Ets1, Nr3c2

Genes annotated directly: enables, IEA; ISO (6):
Gli3, Pcna, Foxp3, Egr1, Cited2, Ecd

Genes annotated directly: enables, ISS; IEA; ISO (4):
- Eid1 (EP300 interacting inhibitor of differentiation 1)
- Trip4 (thyroid hormone receptor interactor 4)
- Mef2a (myocyte enhancer factor 2A)
- Sirt2 (sirtuin 2)

GO term: histone acetyltransferase binding
Binding to an histone acetyltransferase.
Identifier: GO:0035035
Synonyms: histone acetylase binding
Parent terms: is a enzyme binding
